InterPro Predicted Protein Domain Annotations
Organism: Homo sapiens
Source: Harmonizome
Protein domains predicted for gene products based on sequence similarity to known domain signatures

POLR1C, POLR2C (DNA-directed RNA polymerase, 30-40kDa subunit, conserved site)
NPHS2, STOM, STOML3 (Band 7/stomatin-like, conserved site)
MRPL1, RPL10A, RSL1D1 (Ribosomal protein L1, 2-layer alpha/beta-sandwich)
DFFB (Apoptosis, DNA fragmentation factor 40kDa)
MSRA (Peptide methionine sulphoxide reductase MsrA)
ATP5F1E (ATPase, F1 complex, epsilon subunit, mitochondrial)
DDR1 (Epithelial discoidin domain-containing receptor 1)
KCNMA1 (Regulator of K+ conductance, N-terminal)
MT-ATP6 (ATPase, F0 complex, subunit A, active site)
WIPF1 (WAS/WASL-interacting protein family member 1)
OSGEP, OSGEPL1 (Kae1/YgjD family)
BCAP29, BCAP31 (B-cell receptor-associated protein 29/31)
MT-ND5 (NADH-plastoquinone oxidoreductase, chain 5)
RBM15, RBM15B, SPEN, XRCC5, XRCC6 (SPOC like C-terminal domain)
MT-ATP6 (ATPase, F0 complex, subunit A)
SLC51A, TMEM184A, TMEM184B, TMEM184C (Organic solute transporter subunit alpha/Transmembrane protein 184)
ATP6V1H (ATPase, V1 complex, subunit H)
GCLC (Glutamate-cysteine ligase catalytic subunit)
NIFK (MKI67 FHA domain-interacting nucleolar phosphoprotein, FHA Ki67 binding)
TMEM263 (Transmembrane protein C12orf23, UPF0444)
IFFO1, IFFO2 (Intermediate filament family orphan 1/2)
QARS (Glutaminyl-tRNA synthetase, class Ib, non-specific RNA-binding domain, N-terminal)
ERCC4, FANCM, MUS81 (DNA repair nuclease, XPF-type/Helicase)
SPATA6L (Spermatogenesis associated 6-like protein)
CST9L (Cystatin-9 like)
PRLH (Prolactin-releasing peptide)
AMBP, C8G (Alpha-1-microglobulin)
SYCE1, SYCE1L (Synaptonemal complex central element protein 1)
DDRGK1 (DDRGK domain containing protein)
RAD1 (Cell cycle checkpoint protein, Rad1)
